Category: DNA: transposon function
Species: Caenorhabditis elegans
Database: WormCat

Genes (3):
- rde-3 (PAP-associated domain-containing protein)
- Y75B12B.1 (Mos1 transposase HTH domain-containing protein)
- mut-7 (Exonuclease mut-7)
